# gga-miR-12259-5p

Organism: Gallus gallus
Source: miRDB v6.0
Method: targets predicted by MirTarget, scored from 50 to 100; a score above 80 is most likely real

Predicted targets, score 80 to 90 (58):
- BCOR (BCL6 corepressor)
- BNC2 (basonuclin 2)
- CABLES2 (Cdk5 and Abl enzyme substrate 2)
- CACNB4 (calcium voltage-gated channel auxiliary subunit beta 4)
- CBFB (core-binding factor beta subunit)
- CIITA (class II major histocompatibility complex transactivator)
- COL26A1 (collagen type XXVI alpha 1 chain)
- CPPED1 (calcineurin like phosphoesterase domain containing 1)
- CYBC1 (cytochrome b-245 chaperone 1)
- DNAJB6 (DnaJ heat shock protein family (Hsp40) member B6)
- DPP9 (dipeptidyl peptidase 9)
- EMC6 (ER membrane protein complex subunit 6)
- EPN2 (epsin 2)
- ERGIC3 (ERGIC and golgi 3)
- FAN1 (FANCD2/FANCI-associated nuclease 1)
- FOXP2 (forkhead box P2)
- FOXRED2 (FAD dependent oxidoreductase domain containing 2)
- G3BP1 (G3BP stress granule assembly factor 1)
- GABPA (GA binding protein transcription factor alpha subunit)
- GLIPR1L (GLI pathogenesis-related 1-like)
- GPATCH2L (G-patch domain containing 2 like)
- GPHRB (golgi pH regulator B)
- HEG1 (heart development protein with EGF like domains 1)
- HSPA12A (heat shock protein family A (Hsp70) member 12A)
- JPH1 (junctophilin 1)
- KCNK9 (potassium two pore domain channel subfamily K member 9)
- KIF26B (kinesin family member 26B)
- KLHL15 (kelch like protein 15)
- KLHL5 (kelch like family member 5)
- LAMP5 (lysosomal associated membrane protein family member 5)
- LARP4 (La ribonucleoprotein domain family member 4)
- MCF2 (MCF.2 cell line derived transforming sequence)
- MCHR1 (melanin-concentrating hormone receptor 1)
- MILR1 (mast cell immunoglobulin like receptor 1)
- MPP7 (membrane palmitoylated protein 7)
- MSMB (microseminoprotein beta)
- NRG2 (neuregulin 2)
- NT5E (5'-nucleotidase ecto)
- PCM1 (pericentriolar material 1)
- PHETA2 (PH domain containing endocytic trafficking adaptor 2)
- PRKG1 (protein kinase, cGMP-dependent, type I)
- RAB36 (RAB36, member RAS oncogene family)
- RER1 (retention in endoplasmic reticulum sorting receptor 1)
- SAR1B (secretion associated Ras related GTPase 1B)
- SCUBE3 (signal peptide, CUB domain and EGF like domain containing 3)
- SH2B3 (SH2B adaptor protein 3)
- SLC1A2 (solute carrier family 1 member 2)
- SLC2A1 (solute carrier family 2 member 1)
- SLC35C1 (solute carrier family 35 member C1)
- SLC35E1 (solute carrier family 35 member E1)
- SLC9A3R2 (SLC9A3 regulator 2)
- SPIN1 (spindlin 1)
- SUCLG2 (succinate-CoA ligase GDP-forming beta subunit)
- SUPT3H (SPT3 homolog, SAGA and STAGA complex)
- SYTL2L (synaptotagmin like 2 like)
- TMEM184A (transmembrane protein 184A)
- YWHAZ (tyrosine 3-monooxygenase/tryptophan 5-monooxygenase activation protein zeta)
- ZC2HC1C (zinc finger C2HC-type containing 1C)

Predicted targets, score 90 to 100 (14):
AADACL4B, ADK, ARID5B, COPS2, FAM133B, FBXL21, HVCN1, LBH, METTL9, MMP1, MYO1C, PIK3C3, SGTA, TTF2

Transcript models since retired from RefSeq, score 80 or more (27):
- XM_004935725
- XM_015276240
- XM_015277866
- XM_015278187
- XM_015278616
- XM_015278704
- XM_015278708
- XM_015278819
- XM_015282582
- XM_015283993
- XM_015284174
- XM_015285403
- XM_015285405
- XM_015285406
- XM_015285407
- XM_015285409
- XM_015285411
- XM_015285667
- XM_015287063
- XM_015288121
- XM_015288128
- XM_015294188
- XM_015294453
- XM_015295993
- XM_015300200
- XM_425086
- XM_428214
